Organism: Pseudomonas aeruginosa PAO1
Source: Gene Ontology annotations
Aspect: molecular function
Evidence codes: IEA electronic annotation

Genes annotated directly (1):
- ilvE (branched-chain amino acid aminotransferase): enables, IEA

GO term: L-leucine:2-oxoglutarate transaminase activity
Catalysis of the reaction:L-leucine + 2-oxoglutarate = 4-methyl-2-oxopentanoate + L-glutamate.
Identifier: GO:0052654
Synonyms: L-leucine aminotransferase activity; L-leucine-2-oxoglutarate transaminase activity
Parent terms: is a branched-chain-amino-acid:2-oxoglutarate transaminase activity
